Organism: Homo sapiens
Source: Enrichr library Rare Diseases GeneRIF Gene Lists
Set type: genes associated with a disease
Resource: https://www.ncbi.nlm.nih.gov/gene/about-generif

Genes (109):
ADA, ADIPOQ, APOB, APOBEC3G, ATM, BCL2, BCL2L11, BCL6, C3, CARD11, CBLB, CCL5, CCR5, CCR6, CCR8, CD247, CD274, CD28, CD3D, CD3E, CD3G, CD4, CD40, CD40LG, CD46,
CD70, CD8A, CDC42, CFTR, CORO1A, CSF2, CTLA4, CTNNB1, CTSL, CXCL12, DOCK8, EGR1, FAS, FOXP3, FOXP4, GATA2, GATA3, GIMAP5, ICOS, IFNA1, IFNG, IFNGR2, IL10, IL10RA, IL15,
IL17A, IL17RA, IL1B, IL2, IL22, IL23A, IL27, IL27RA, IL2RA, IL2RG, IL4, IL5, IL6, IL7, IL7R, IL9, IRF1, IRF4, ITK, KLF10, LAT, LCK, LEP, LIPA, MBL2,
MYC, NFATC2, PARP1, PGM3, PTGS2, RFXANK, RNF2, SEMA4A, SERPINA1, SH2D1A, SMAD7, SPP1, STAT1, STAT3, STAT4, STAT5A, STAT5B, TBX21, TCF7, TGFB1, TGFBR1, TGFBR2, TLR2, TLR4, TMC8,
TNF, TNFRSF4, TRB, TRG, TSC1, TSLP, VTCN1, ZAP70, ZBTB7B

Set: CD4 deficiency
